microRNA: hsa-miR-148b-3p
Species: Homo sapiens
Database: ENCORI (starBase), predicted sites supported by Argonaute CLIP-seq

Targets (1692):
AACS, ABCA1, ABCD1, ABCD3, ABHD12, ABHD13, ABHD17B, ABHD2, ABL2, ABLIM1, AC010463.1, AC018809.3, AC022384.1, AC027644.4, AC068831.6, AC068946.2, AC069544.1, AC124312.1, AC132217.2, AC135050.2, AC139530.2, ACADVL, ACAP2, ACOX1, ACSL3,
ACSL4, ACTG1, ACVR1, ACVR2B, ADAM10, ADAM11, ADAM22, ADAM23, ADAMTS1, ADAP1, ADARB1, ADAT2, ADCY2, ADCY6, ADCYAP1R1, ADGRF5, ADNP2, ADO, ADPRH, ADRA2A, AEBP2, AFDN, AFF1, AFF2, AFG3L2,
AGFG1, AGO1, AGO4, AGPAT3, AGPAT5, AGRN, AHDC1, AHNAK2, AHR, AHRR, AK2, AK4, AKAP1, AKAP11, AKAP13, AKIRIN1, AKTIP, AL033529.1, AL049844.1, AL121758.1, AL138752.2, AL358113.1, AL358472.7, AL365205.1, ALB,
ALCAM, ALDH1A2, ALDH3B2, ALG11, ALG13, ALPK3, ALPP, AMER1, AMMECR1L, AMOTL2, AMPD3, ANAPC5, ANKRD52, ANKS1A, ANXA4, AP1G1, AP1S2, AP2A1, AP2B1, AP3M1, AP4E1, APC, APLP2, APPL1, APPL2,
AQP4, ARAP2, ARAP3, ARCN1, AREL1, ARF1, ARF4, ARFIP1, ARHGAP35, ARHGEF12, ARHGEF17, ARID1A, ARID3A, ARID4B, ARIH2, ARK2C, ARK2N, ARL13B, ARL6IP1, ARL8B, ARMC8, ARMH3, ARNT2, ARPC4, ARPC5L,
ARPP19, ARRB1, ARRDC3, ASAP1, ASB13, ASB6, ASH1L, ASIC1, ASPH, ATF7, ATG14, ATG4D, ATG9A, ATMIN, ATOSB, ATP11A, ATP2A2, ATP2B4, ATP5MJ, ATP6AP2, ATP6V0B, ATP6V0E2, ATP6V1H, ATP8A1, ATP9A,
ATRNL1, ATXN1, ATXN3, ATXN7L3, AUTS2, AXL, B3GAT3, B4GALT2, B4GALT5, B4GALT6, BAALC, BABAM1, BACH1, BAG3, BAZ1B, BAZ2A, BAZ2B, BBS7, BBX, BCAT1, BCCIP, BCL11A, BCL2L11, BCL2L13, BCL2L2,
BCL7A, BCL7B, BCL9L, BHLHE40, BIRC6, BLCAP, BMPR2, BNIP2, BNIP3L, BPNT2, BRD4, BRK1, BRPF1, BTBD2, BTBD3, BTF3L4, BTG2, BTN2A2, BTN3A1, C12orf76, C19orf12, C19orf53, C1D, C1GALT1, C1GALT1C1,
C1orf116, C1RL, C22orf39, C2orf68, C3orf70, C5orf24, C6orf62, C6orf89, CACNA2D2, CADM1, CADM2, CALM1, CALR, CAMSAP1, CAND1, CANT1, CANX, CAP1, CAPRIN1, CASP2, CAST, CASZ1, CAV2, CBLN2, CBX2,
CBX3, CBX5, CCDC149, CCDC6, CCDC80, CCNA2, CCNF, CCNT2, CCSAP, CCSER1, CCT2, CCT6A, CD151, CD200, CD276, CD4, CD44, CD47, CD93, CD99L2, CDC14A, CDC14B, CDC42EP3, CDC42SE2, CDCA4,
CDCA5, CDCA7L, CDCP1, CDH1, CDH2, CDK1, CDK19, CDK5R1, CDK8, CDKN1B, CDKN2B, CDR2L, CEBPG, CECR2, CELF1, CELF2, CELSR2, CENPF, CENPO, CENPX, CEP164, CEP170B, CEP350, CEP44, CEP55,
CERK, CERS6, CFL2, CGGBP1, CHD1, CHD4, CHD5, CHD7, CHD9, CHIC1, CHML, CHMP1A, CHMP3, CHTF8, CHUK, CIAO1, CIT, CKAP2, CKMT1B, CLCN3, CLCN6, CLDND1, CLIC4, CLOCK, CLSTN3,
CLTA, CLTC, CMIP, CMTM4, CMTR1, CNIH2, CNIH4, CNOT1, CNOT4, CNOT6, CNOT7, CNOT9, CNPY4, CNR1, COL18A1, COL2A1, COL4A1, COL5A1, COL5A3, COLGALT1, COQ9, CORO1C, CORO6, COX10, COX19,
COX6A1, COX7B, CPEB3, CPEB4, CPNE1, CPT1A, CPTP, CRAMP1, CREB3L2, CRELD1, CRIM1, CRKL, CRTC3, CSF1, CSF3, CSK, CSNK1D, CSNK2A1, CSRNP1, CSRNP3, CSRP1, CTBP1, CTDSP1, CTDSPL, CTSA,
CTSF, CTSZ, CUX1, CXCL12, CYB561A3, CYB561D1, CYB561D2, CYB5R3, CYB5R4, CYBRD1, CYCS, CYP7B1, CYTH1, CYTH3, CZIB, DAZAP1, DBNDD1, DCAF10, DCAF7, DCAKD, DCBLD2, DCK, DCP1A, DCP2, DCTD,
DCUN1D2, DCUN1D3, DCUN1D4, DDAH1, DDB1, DDN, DDX17, DDX18, DDX3X, DDX3Y, DDX49, DDX54, DDX6, DEDD, DENND4B, DENND4C, DENND5A, DENND6A, DEPP1, DERPC, DFFA, DGCR2, DGCR8, DGKD, DHCR24,
DHCR7, DHX15, DIAPH1, DICER1, DIP2A, DIP2B, DIP2C, DIPK2A, DISP2, DKK1, DLGAP1, DLL4, DLST, DLX1, DMKN, DMPK, DNAJB1, DNAJB12, DNAJB4, DNAJC24, DNM3, DOCK6, DOCK9, DPP3, DPP9,
DPPA4, DPY19L1, DSC2, DST, DSTYK, DTNA, DUSP1, DUSP16, DUSP3, DYNLL2, DYNLT1, DYRK1A, DYRK1B, DYRK2, E2F3, E2F7, EBP, EDC3, EDC4, EDEM1, EDEM3, EDNRA, EEA1, EEIG1, EEIG2,
EFCAB14, EFHD2, EFNA3, EFNA4, EFNA5, EFNB2, EGFR, EGR3, EHD4, EIF2AK1, EIF2AK2, EIF4H, EIF5A2, ELAPOR2, ELF4, ELK4, ELMO1, ELOVL5, EMC1, EMG1, EMP1, ENAH, ENDOD1, ENG, ENSA,
EOGT, EP300, EPAS1, EPB41L1, EPB41L2, EPB41L3, EPB41L5, EPDR1, EPG5, EPHA4, EPN2, EPS15, ERBB3, ERLIN1, ERMP1, ERRFI1, ESR1, ESRP2, ESYT2, ETNK1, ETS1, ETV3, ETV5, EYA3, EZH1,
EZR, F3, FAABTP, FADD, FADS2, FAM13B, FAM234A, FAM43A, FAM47E-STBD1, FAM53C, FAM81A, FASTKD4, FBN1, FBXL16, FBXL3, FBXO10, FBXO11, FBXO17, FBXO21, FBXO28, FBXW10B, FBXW11, FEM1C, FERMT2, FERRY3,
FGF1, FGF2, FGFR3, FHIP2A, FIGN, FKBP9, FLOT2, FLT1, FMR1, FNDC3A, FNDC3B, FOS, FOXF1, FOXF2, FOXK2, FOXP1, FRY, FSCN1, FUT9, FXN, FXR1, FYCO1, FYRD1, FZD5, FZD6,
G3BP2, GAA, GABPA, GABPB1, GADD45A, GALC, GALNT4, GALNT7, GAP43, GAPVD1, GAS1, GASK1B, GATAD2B, GATD1, GBP3, GFAP, GFOD1, GGA2, GINS1, GLRX5, GLUL, GLYR1, GMFB, GNA13, GNAS,
GNB5, GNG12, GNPDA1, GNPNAT1, GNPTAB, GNS, GOLGA8A, GORASP2, GPAT4, GPATCH4, GPATCH8, GPCPD1, GPI, GPN2, GPR137C, GPR161, GPR180, GPRC5A, GPRC5B, GPRIN3, GPSM1, GPX3, GPX8, GREM1, GRK2,
GRK3, GTF3C4, GTPBP10, H2AC4, H3-3B, HABP4, HACD2, HACD3, HAS3, HAUS8, HBS1L, HCCS, HCFC1, HDAC7, HDGF, HEATR1, HECA, HECTD2, HERPUD1, HGS, HHEX, HHIP, HIC2, HIF1AN, HIKESHI,
HILPDA, HIPK3, HIRA, HK1, HK2, HLA-B, HLA-C, HLA-DQA1, HLF, HMCES, HMGA2, HMGB3, HMOX1, HNRNPA2B1, HOMER1, HOXC8, HP1BP3, HS6ST2, HSP90AA1, HSP90B1, HSPB7, HSPG2, HTD2, IBA57, ICAM1,
ICMT, ID1, IER5L, IGF1R, IGF2, IGF2BP1, IGF2BP3, IGFBP5, IGSF3, IKBIP, IKBKB, IL6ST, ILF3, IMP3, INHBB, INKA2, INO80, INSIG1, IP6K2, IPO8, IQANK1, IRF2BP2, IRF4, IRGQ, IRS1,
IRX4, ISLR, IST1, ITGA11, ITGA3, ITGA5, ITGB8, ITPK1, ITPKB, ITPRID2, ITPRIP, ITSN2, JAG2, JAK1, JAK2, JAM3, JARID2, JAZF1, JMJD8, JOSD1, KAT6A, KAT7, KBTBD2, KBTBD6, KCNJ8,
KCTD2, KDELR2, KDM1B, KDM3B, KDM6B, KIAA1217, KIAA1549, KIF14, KIF1A, KIF2C, KIF5C, KIT, KITLG, KLC2, KLF12, KLF13, KLF3, KLF4, KLF6, KLHDC10, KLHL18, KLHL21, KLHL5, KMT2A, KMT2E,
KPNB1, KREMEN1, KRT8, LAMA4, LAMB2, LAMP2, LARP1, LARP4B, LASP1, LBR, LCOR, LDB2, LDB3, LDLR, LDOC1, LEPROT, LEPROTL1, LGALS8, LGALSL, LIF, LIFR, LIMD2, LIN28B, LIPA, LIPG,
LLGL1, LMAN1, LMAN2L, LMBR1, LMBR1L, LMO4, LMTK2, LNPEP, LNPK, LONRF2, LOXL4, LPCAT1, LPL, LRATD2, LRFN1, LRIG1, LRRC41, LRRC7, LRRFIP1, LSM14A, LTAP1, LTBP1, LTBP2, LTBP4, LTBR,
LTO1, LYSMD1, LYSMD2, LYSMD3, LZTR1, LZTS3, MACIR, MACROH2A1, MAF, MAF1, MAFB, MAFF, MAFG, MAGOHB, MANEA, MAP1B, MAP2K1, MAP2K4, MAP2K7, MAP3K20, MAP3K9, MAPK1, MAPK10, MAPRE3, MAST3,
MAST4, MATCAP2, MAU2, MAX, MBD6, MBOAT2, MCL1, MCM3AP, MDFIC, MED1, MED13L, MEF2A, MET, METTL16, METTL2A, METTL2B, MEX3A, MEX3C, MFGE8, MFSD12, MFSD6, MGAT4A, MGP, MID1IP1, MIEF1,
MIER1, MIMS1, MITF, MKI67, MLEC, MLLT1, MLLT10, MLLT6, MMD, MMP15, MMS19, MMS22L, MNT, MOB3A, MOGS, MOSMO, MPC2, MPDZ, MPPED2, MPRIP, MRAS, MREG, MRPL19, MRPL49, MRPL58,
MRPS10, MRTO4, MSI2, MTA2, MTAP, MTARC1, MTCL1, MTDH, MTF1, MTMR1, MTMR4, MTMR6, MTMR9, MTSS2, MVB12B, MXD1, MYBL1, MYO18A, MYO1B, MYO9A, NAA15, NAA30, NAA50, NAB1, NACC1,
NADK, NAGA, NAGPA, NAMPT, NAP1L1, NAP1L4, NAT14, NAV1, NBEAL2, NBL1, NCAM1, NCAPD2, NCBP2, NCEH1, NCKIPSD, NCLN, NCOA1, NCS1, NDST1, NECTIN1, NEGR1, NEU3, NF1, NFAT5, NFIX,
NFYA, NHSL3, NIBAN1, NIBAN2, NID1, NIN, NIPA1, NKIRAS2, NKTR, NLK, NMD3, NME7, NMI, NMT1, NOG, NOL10, NOL4L, NOTCH1, NOVA1, NOVA2, NPEPL1, NPTN, NPTX1, NPY1R, NQO1,
NR2C2AP, NRARP, NRAS, NREP, NRGN, NRP1, NSD1, NSD2, NSG1, NSMF, NT5C3A, NT5C3B, NT5DC3, NUCKS1, NUDCD3, NUDT21, NUDT3, NUDT8, NUFIP2, NUP43, NUP58, NUS1, NXPE3, OAS3, OAZ2,
OBI1, OGT, ONECUT2, ORMDL1, ORMDL2, OSBPL11, OSBPL5, OSR2, OSTF1, OSTM1, OTUD4, OTUD5, PACS1, PAFAH1B1, PAFAH1B2, PAFAH2, PAG1, PAGR1, PALD1, PALS1, PANK3, PANX1, PARP14, PARP16, PATL1,
PBXIP1, PCNT, PCNX3, PDCD6-AHRR, PDCD6IP, PDE2A, PDE4B, PDE4D, PDE7A, PDE7B, PDHX, PDIA3, PDK4, PDLIM1, PDLIM5, PDRG1, PDS5A, PDXK, PEA15, PEAK1, PELI1, PEX26, PFAS, PGAP1, PGAP6,
PGD, PGR, PGRMC1, PHACTR2, PHACTR4, PHAF1, PHAX, PHB1, PHC2, PHC3, PHF20, PHF3, PHLDB2, PI4KA, PICALM, PIGA, PIGN, PIGS, PIK3CA, PIK3R3, PIM3, PIP4K2A, PIP4K2B, PITPNB, PKDCC,
PKIA, PKM, PLA2G12A, PLAU, PLEKHA6, PLEKHB2, PLEKHH1, PLIN4, PLN, PLPP3, PLXND1, PM20D2, PMAIP1, PNMA1, PNPLA6, PNPO, PNRC2, POC1B-GALNT4, PODXL, POFUT1, POGK, POLDIP3, POLR1C, PON2, POU3F2,
PPARA, PPARD, PPFIA1, PPIB, PPIL4, PPM1F, PPM1L, PPME1, PPP1CB, PPP1R12A, PPP1R13B, PPP1R15B, PPP1R16B, PPP1R9A, PPP2CA, PPP2R1B, PPP2R2A, PPP2R5C, PPP2R5E, PPP4C, PPP6C, PPP6R1, PPP6R2, PPRC1, PPTC7,
PRC1, PRELID3B, PREX1, PRKAA1, PRKAB2, PRKACB, PRKAG2, PRKAR2A, PRKCB, PRLR, PRNP, PROX1, PRPF40A, PRRC1, PRRC2C, PSAP, PSD3, PSEN1, PSKH1, PSMC4, PSMD14, PSMD9, PTCH1, PTEN, PTGES3,
PTGFRN, PTGS2, PTPN14, PTPN21, PTPN4, PTPRA, PTPRB, PTPRJ, PUDP, PURA, PURB, PXMP4, PYGB, QARS1, QKI, QSER1, RAB11FIP1, RAB11FIP4, RAB11FIP5, RAB12, RAB14, RAB1B, RAB21, RAB2B, RAB31,
RAB34, RAB39B, RAB40C, RAB5A, RAB5B, RAB6A, RABGEF1, RAC1, RAD21, RALGAPB, RALY, RAP2A, RASSF5, RASSF8, RBFOX2, RBM12B, RBM38, RBMXL1, RC3H2, RCAN2, RCBTB1, RCC1, RCC2, RDH10, RECK,
RELCH, REPIN1, RER1, RERE, RETREG2, REV3L, RFX7, RGMA, RHOF, RHOT2, RICTOR, RIMOC1, RIMS4, RIOK1, RIPK1, RIT1, RLIM, RMND5A, RND3, RNF112, RNF139, RNF145, RNF152, RNF157, RNF169,
RNF217, RNF24, RNF38, RNF44, RNPEPL1, ROBO1, ROCK1, ROGDI, ROR1, RORA, RP2, RPF2, RPIA, RPL13, RPP14, RPS6KA2, RPS6KA3, RPS6KC1, RPUSD1, RRM2B, RSBN1, RSBN1L, RTKN, RTN3, RTN4,
RUFY2, RUNX1, RXRA, RXYLT1, S100A16, S1PR1, S1PR2, SACS, SAE1, SAMD10, SAMTOR, SAP18, SAPCD2, SARM1, SATB1, SBDS, SBF2, SBNO1, SC5D, SCAF11, SCAP, SCARA3, SCARB1, SCARB2, SCML2,
SCN8A, SCOC, SDCBP, SDR39U1, SEC11A, SEC22A, SEC23A, SEC61A1, SECISBP2L, SELENOF, SELENON, SEMA4B, SEMA4C, SENP6, SEPTIN10, SEPTIN2, SEPTIN4, SEPTIN7, SEPTIN8, SEPTIN9, SERBP1, SERINC3, SERPINB9, SERPINE1, SERTAD2,
SESN2, SESN3, SESTD1, SETD2, SETD7, SF1, SF3B3, SFXN1, SGCB, SGMS1, SGPL1, SGTB, SH2B3, SH3BGRL3, SH3BP2, SH3BP5, SH3BP5L, SH3KBP1, SH3PXD2A, SHE, SHOC2, SIK1, SIK2, SIKE1, SIRT7,
SIX4, SKI, SKP1, SLC12A7, SLC16A14, SLC1A4, SLC24A2, SLC24A3, SLC25A10, SLC25A39, SLC25A44, SLC2A1, SLC2A14, SLC2A3, SLC30A5, SLC35F1, SLC35F6, SLC38A1, SLC38A12, SLC38A2, SLC39A1, SLC39A10, SLC39A13, SLC43A2, SLC44A1,
SLC44A2, SLC4A7, SLC5A3, SLC71A2, SLC7A11, SLC7A14, SLC7A2, SLC7A5, SLC8A1, SLC9A6, SLF1, SLF2, SLTM, SLX9, SMAD2, SMAD3, SMAD5, SMARCA2, SMARCD1, SMC5, SMIM12, SMIM13, SMPD1, SMS, SMURF1,
SMURF2, SNAP29, SNAP91, SNAPIN, SNN, SNRPD1, SNRPN, SNURF, SNX10, SNX25, SNX27, SNX6, SNX8, SOCS3, SOS1, SOS2, SOX13, SOX5, SP1, SPIN1, SPINDOC, SPIRE1, SPRY2, SPTAN1, SPTY2D1,
SREBF1, SREBF2, SREK1, SRF, SRPK2, SRSF11, SRSF2, SRXN1, SS18, SSH1, SSR3, ST3GAL1, ST3GAL4, ST8SIA3, STARD13, STAU1, STBD1, STK10, STK35, STK38L, STK4, STK40, STT3A, STX12, STX16,
STX16-NPEPL1, STX3, STX4, STX6, STXBP1, SUDS3, SULF1, SUMF1, SUMF2, SUN1, SUN2, SUPT16H, SUPT20H, SUPT6H, SURF4, SURF6, SUZ12, SVIL, SYDE1, SYNJ1, SYNM, SYNPO, SYNPO2, SYT1, SYT13,
SYT4, SYVN1, SZRD1, TAF5L, TAGLN2, TANC1, TANC2, TASP1, TATDN2, TAX1BP1, TBC1D25, TBC1D4, TBC1D8, TBL1XR1, TCF4, TCTA, TEAD1, TECPR2, TEK, TENT2, TENT5A, TERF2, TERF2IP, TET2, TET3,
TFAP2A, TFRC, TGFBR2, TGFBRAP1, TGIF2, TGM2, TGOLN2, THEM6, THRB, THSD4, TIMELESS, TIMM10B, TIMM23, TIMMDC1, TIMP2, TIMP3, TJP2, TLE4, TM6SF1, TMBIM1, TMCO1, TMED10, TMED5, TMED7, TMEM127,
TMEM129, TMEM144, TMEM164, TMEM165, TMEM167A, TMEM170A, TMEM178B, TMEM18, TMEM183A, TMEM184B, TMEM200B, TMEM223, TMEM245, TMEM263, TMEM267, TMEM43, TMEM47, TMEM54, TMEM63B, TMEM9, TMEM97, TMEM9B, TMF1, TMOD2, TMSB10,
TMSB4X, TMTC3, TMUB1, TNIP2, TNPO1, TNPO2, TNRC6A, TNRC6B, TNRC6C, TNS1, TOB2, TOM1L2, TOMM5, TOMM6, TOMM70, TOR1AIP2, TOR1B, TOR2A, TP53BP2, TP53INP1, TPP1, TRAF7, TRAK1, TRAK2, TRAPPC10,
TRIM11, TRIM2, TRIM23, TRIM25, TRIM3, TRIM32, TRIM59, TRIM71, TRIOBP, TRIP12, TRNP1, TRPS1, TSC1, TSPAN13, TSPAN17, TSPAN9, TSPYL1, TSTD2, TTBK2, TTC19, TTC21B, TTC3, TTL, TTLL12, TTPAL,
TTYH3, TUBB6, TUBE1, TUBG1, TUG1, TULP4, TUSC2, TWNK, TXLNA, TXLNG, TXNIP, TXNRD1, UAP1L1, UBAP2L, UBE2D1, UBE2D3, UBE2F, UBE2F-SCLY, UBE2G1, UBE2J1, UBE2K, UBE2L3, UBE2N, UBE2O, UBE2Q1,
UBE2S, UBE2V2, UBE2Z, UBE3B, UBE4A, UBN2, UBQLN1, UBR1, UBTF, UBXN1, UCK1, UCK2, UGCG, UGGT1, UHMK1, UHRF1, ULBP1, ULK1, UNC119B, UNC45B, UNKL, UQCC4, UQCRB, UQCRFS1, UQCRQ,
USB1, USP12, USP2, USP22, USP25, USP31, USP32, USP33, USP37, USP38, USP40, USP46, USP47, USP48, USP6, USP7, USP9X, UTP14C, VAMP4, VCF1, VCPIP1, VEGFA, VEZF1, VGLL3, VKORC1,
VKORC1L1, VMP1, VOPP1, VPS37A, VPS37B, VPS37C, VPS50, VSIG10, VTI1B, WAC, WASHC2A, WASHC4, WASL, WBP11, WDR3, WDR36, WDR45B, WDR47, WDR59, WDR6, WDTC1, WNT10B, WNT5A, XIRP2, XPNPEP3,
XXYLT1, YARS1, YOD1, YPEL3, YRDC, YTHDC2, YWHAB, YWHAG, ZBED4, ZBTB16, ZBTB18, ZBTB20, ZBTB33, ZBTB34, ZBTB41, ZBTB43, ZBTB46, ZBTB47, ZBTB7A, ZBTB8A, ZC3H12C, ZC3H14, ZC3H7B, ZCCHC14, ZCCHC2,
ZDHHC16, ZDHHC17, ZDHHC23, ZDHHC24, ZDHHC6, ZDHHC7, ZDHHC9, ZFHX3, ZFPM2, ZFYVE26, ZMAT3, ZMIZ1, ZNF142, ZNF217, ZNF24, ZNF274, ZNF275, ZNF28, ZNF286A, ZNF317, ZNF319, ZNF324, ZNF365, ZNF451, ZNF512B,
ZNF516, ZNF526, ZNF532, ZNF609, ZNF618, ZNF621, ZNF664, ZNF680, ZNF689, ZNF704, ZNF747, ZNF92, ZNFX1, ZNHIT1, ZSCAN9, ZSWIM6, ZWILCH
